# positive regulation of trophoblast cell migration

Organism: Canis lupus familiaris
Source: Gene Ontology annotations
Aspect: biological process
Evidence codes: IEA electronic annotation

Any process that activates or increases the frequency, rate or extent of trophoblast cell migration.

Genes annotated directly (3):
- ACVR1B (activin A receptor type 1B): involved in, IEA
- AGO2 (argonaute RISC catalytic component 2): involved in, IEA
- SYDE1 (synapse defective Rho GTPase homolog 1): involved in, IEA

Identifier: GO:1901165
Synonyms: up regulation of trophoblast cell migration; up-regulation of trophoblast cell migration; upregulation of trophoblast cell migration
Parent terms: is a positive regulation of cell migration; is a positive regulation of developmental process; is a positive regulation of multicellular organismal process; is a regulation of trophoblast cell migration; is a positive regulation of reproductive process
Regulates: positively regulates trophoblast cell migration
